Organism: Homo sapiens
Source: miEAA, miRTarBase mature

microRNAs (75):
hsa-miR-7110-3p, hsa-miR-623, hsa-miR-302d-5p, hsa-miR-4691-5p, hsa-miR-593-3p, hsa-miR-302b-5p, hsa-miR-296-3p, hsa-miR-4667-3p, hsa-miR-4469, hsa-miR-942-5p, hsa-miR-6875-3p, hsa-miR-342-3p, hsa-miR-6868-3p, hsa-miR-6867-3p, hsa-miR-103a-2-5p, hsa-miR-6888-3p, hsa-miR-629-3p, hsa-miR-4526, hsa-miR-4713-5p, hsa-miR-3150a-5p, hsa-miR-6792-3p, hsa-miR-29b-2-5p, hsa-miR-4768-5p, hsa-miR-345-3p, hsa-miR-3124-3p,
hsa-miR-552-5p, hsa-miR-4297, hsa-miR-6749-3p, hsa-miR-6818-3p, hsa-miR-1976, hsa-miR-4755-5p, hsa-miR-4742-3p, hsa-miR-6727-3p, hsa-miR-192-3p, hsa-miR-6719-3p, hsa-miR-6747-3p, hsa-miR-4762-3p, hsa-miR-6895-3p, hsa-miR-26b-5p, hsa-miR-3150b-5p, hsa-miR-5581-5p, hsa-miR-3660, hsa-miR-369-3p, hsa-miR-3127-3p, hsa-miR-3120-5p, hsa-miR-6817-3p, hsa-miR-4659b-3p, hsa-miR-660-3p, hsa-miR-4659a-3p, hsa-miR-4256,
hsa-miR-7113-3p, hsa-miR-361-3p, hsa-miR-335-5p, hsa-miR-6873-3p, hsa-miR-5006-3p, hsa-miR-630, hsa-miR-4279, hsa-miR-6756-3p, hsa-miR-553, hsa-miR-4722-3p, hsa-miR-3977, hsa-miR-6845-3p, hsa-miR-211-5p, hsa-miR-1470, hsa-miR-4680-3p, hsa-miR-6763-3p, hsa-miR-6832-3p, hsa-miR-4778-5p, hsa-miR-204-5p, hsa-miR-3162-3p, hsa-miR-6833-3p, hsa-miR-4685-3p, hsa-miR-5584-3p, hsa-miR-4287, hsa-miR-6730-3p

microRNA set: LSAMP
